UPK1B (Homo sapiens): relations recorded in curated interaction databases

UPK1B interacts with BCL2L13 (BioGRID) [PMID 25416956]; BEST2 (IntAct/BioGRID) [PMID 32296183]; BNIP2 (BioGRID) [PMID 25416956]; CD53 (IntAct/BioGRID) [PMID 32296183]; CD69 (IntAct/BioGRID) [PMID 32296183]; CERS4 (IntAct/BioGRID) [PMID 32296183]; CLDN7 (IntAct/BioGRID) [PMID 32296183]; DAGLA (IntAct/BioGRID) [PMID 32296183]; EDAR (IntAct/BioGRID) [PMID 32296183]; FAM209A (IntAct/BioGRID) [PMID 32296183]; FFAR2 (IntAct/BioGRID) [PMID 32296183]; FKBP7 (IntAct/BioGRID) [PMID 32296183]; FNDC9 (IntAct/BioGRID) [PMID 32296183]; GJA8 (IntAct/BioGRID) [PMID 32296183]; GJB1 (IntAct/BioGRID) [PMID 32296183]; GPR161 (IntAct/BioGRID) [PMID 32296183]; GPR37L1 (IntAct/BioGRID) [PMID 32296183]; GPX8 (IntAct/BioGRID) [PMID 32296183]; ISLR2 (IntAct/BioGRID) [PMID 32296183]; ITGB2 (IntAct/BioGRID) [PMID 32296183]; KASH5 (IntAct/BioGRID) [PMID 25416956, 32296183]; KCNJ6 (IntAct/BioGRID) [PMID 32296183]; KIR2DL3 (IntAct/BioGRID) [PMID 32296183]; KLRC1 (IntAct/BioGRID) [PMID 32296183]; LMNA (BioGRID) [PMID 24623722].
UPK1B interacts with MFF (IntAct/BioGRID) [PMID 32296183]; MS4A4A (IntAct/BioGRID) [PMID 32296183]; NEMP1 (IntAct/BioGRID) [PMID 32296183]; PDZK1IP1 (IntAct/BioGRID) [PMID 32296183]; PIK3IP1 (IntAct/BioGRID) [PMID 32296183]; PLPP4 (IntAct/BioGRID) [PMID 32296183]; RHCG (IntAct/BioGRID) [PMID 32296183]; SAR1A (IntAct/BioGRID) [PMID 32296183]; SDHAF4 (IntAct/BioGRID) [PMID 32296183]; SHISA4 (IntAct/BioGRID) [PMID 32296183]; SIT1 (IntAct/BioGRID) [PMID 32296183]; SLC10A2 (IntAct/BioGRID) [PMID 32296183]; SLC16A2 (BioGRID) [PMID 32296183]; SLC35C2 (IntAct/BioGRID) [PMID 32296183]; SLC39A2 (IntAct/BioGRID) [PMID 32296183]; SPINT1 (IntAct/BioGRID) [PMID 32296183]; SSMEM1 (IntAct/BioGRID) [PMID 32296183]; STX1A (IntAct/BioGRID) [PMID 32296183]; SYT9 (IntAct/BioGRID) [PMID 32296183]; TMEM139 (IntAct/BioGRID) [PMID 32296183]; TMEM237 (IntAct/BioGRID) [PMID 32296183]; TMEM262 (IntAct/BioGRID) [PMID 32296183]; TMEM45B (IntAct/BioGRID) [PMID 32296183]; TMEM54 (IntAct/BioGRID) [PMID 32296183]; TMEM91 (IntAct/BioGRID) [PMID 32296183].
UPK1B interacts with TMUB2 (IntAct/BioGRID) [PMID 32296183]; UPK3A (BioGRID/HPRD) [PMID 12475947]; UPK3B (HPRD) [PMID 12446744]; VSIG1 (IntAct/BioGRID) [PMID 32296183].